PMC4384327-12859 2014 432 MOESM6 ESM.pdf-60-PIK3CA PIK3CA
Homo sapiens, Enrichr library Rummagene kinases

Study: PMC4384327
Set type: gene sets mined from supplementary tables of open-access papers
Resource: https://rummagene.com/

Genes (64):
- PIK3CG (phosphatidylinositol-4,5-bisphosphate 3-kinase catalytic subunit gamma)
- PIK3R2 (phosphoinositide-3-kinase regulatory subunit 2)
- PIK3R3 (phosphoinositide-3-kinase regulatory subunit 3)
- PLCB1 (phospholipase C beta 1)
- PLCB2 (phospholipase C beta 2)
- PLCB3 (phospholipase C beta 3)
- PLCB4 (phospholipase C beta 4)
- PMCH (pro-melanin concentrating hormone)
- PMCHL1 (pro-melanin concentrating hormone like 1 (pseudogene))
- PMCHL2 (pro-melanin concentrating hormone like 2 (pseudogene))
- POMC (proopiomelanocortin)
- PPP3CA (protein phosphatase 3 catalytic subunit alpha)
- PRKCE (protein kinase C epsilon)
- PRKCH (protein kinase C eta)
- PRKD1 (protein kinase D1)
- PRKG2 (protein kinase cGMP-dependent 2)
- PRMT7 (protein arginine methyltransferase 7)
- PROK1 (prokineticin 1)
- PROK2 (prokineticin 2)
- PROKR1 (prokineticin receptor 1)
- PROKR2 (prokineticin receptor 2)
- PSENEN (presenilin enhancer, gamma-secretase subunit)
- PTAFR (platelet activating factor receptor)
- PTGER2 (prostaglandin E receptor 2)
- PTGER3 (prostaglandin E receptor 3)
- PTGER4 (prostaglandin E receptor 4)
- PTGFR (prostaglandin F receptor)
- PTGIR (prostaglandin I2 receptor)
- PTH1R (parathyroid hormone 1 receptor)
- PTH2R (parathyroid hormone 2 receptor)
- PTHLH (parathyroid hormone like hormone)
- PYY (peptide YY)
- PYY3 (peptide YY 3 (pseudogene))
- QRFP (pyroglutamylated RFamide peptide)
- RAMP1 (receptor activity modifying protein 1)
- RAMP3 (receptor activity modifying protein 3)
- RASA2 (RAS p21 protein activator 2)
- RASGRP1 (RAS guanyl releasing protein 1)
- RASGRP2 (RAS guanyl releasing protein 2)
- RASGRP3 (RAS guanyl releasing protein 3)
- RGS12 (regulator of G protein signaling 12)
- RGS19 (regulator of G protein signaling 19)
- RGS2 (regulator of G protein signaling 2)
- RGS6 (regulator of G protein signaling 6)
- RLN1 (relaxin 1)
- RLN2 (relaxin 2)
- RLN3 (relaxin 3)
- RPS6KB2 (ribosomal protein S6 kinase B2)
- RXFP1 (relaxin family peptide receptor 1)
- RXFP2 (relaxin family peptide receptor 2)
- RXFP3 (relaxin family peptide receptor 3)
- RXFP4 (relaxin family peptide/INSL5 receptor 4)
- S1PR1 (sphingosine-1-phosphate receptor 1)
- S1PR2 (sphingosine-1-phosphate receptor 2)
- S1PR3 (sphingosine-1-phosphate receptor 3)
- S1PR5 (sphingosine-1-phosphate receptor 5)
- SCT (secretin)
- SEC14L2 (SEC14 like lipid binding 2)
- SERF1A (small EDRK-rich factor 1A)
- SERF1B (small EDRK-rich factor 1B)
- SET (SET nuclear proto-oncogene)
- SETSIP (SET like protein)
- SIVA1 (SIVA1 apoptosis inducing factor)
- SLC2A5 (solute carrier family 2 member 5)
